BL1437 (PIM1)
Homo sapiens, Harmonizome dataset NURSA Protein Complexes

Set type: protein complex
Association: protein-protein complex associations by identification of protein in complex recovered using IP-MS
Measurement: protein complex by immuno-precipitation followed by mass spectrometry

Genes (192):
ACTG1, ACTG2, AHNAK, AHNAK2, AMPD2, ANXA2, ARFGAP2, ATAD2B, BAG6, BECN1, CAPRIN1, CCAR2, CCDC92, CCT2, CCT6A, CCT7, CDC5L, CEP44, CKAP5, CLASP1, CLASP2, CLINT1, CNN2, CNOT1, CNOT12,
CNOT2, CNOT3, CNOT7, CNOT9, COPG1, COPZ1, CPSF1, CSE1L, CSF1R, CTNND1, CUX1, DDX17, DDX19A, DDX21, DDX39A, DDX3Y, DDX5, DFFA, DIDO1, DNM2, DNM3, DSP, DYNC1H1, EEF1A1, EEF1A2,
EFTUD2, EIF4A1, EIF4A2, EIF4A3, EIF4G1, EIF4G3, ELAVL1, ELOC, EPRS1, EXOSC4, FHL3, FIP1L1, FLYWCH2, GABPA, GCN1, GTF2I, GTF2IRD2B, HCFC1, HDAC1, HDHD5, HDLBP, HLTF, HNRNPK, HNRNPM, HNRNPU,
HSP90AA1, HSP90AB1, HSPA1B, HSPA1L, HSPA2, HSPA5, HSPA6, HSPA8, HSPB1, INF2, IPO5, IPO9, IQGAP1, KIFC1, KLHL11, KPNA1, KPNA3, LAMB1, LIG3, LMNA, MAD1L1, MAGED2, MATR3, MBD1, MKI67,
MRGBP, MSH2, MSH6, MYH4, NCAPG, NCAPG2, NDRG1, NKRF, NOLC1, NR3C1, NRBF2, NUMA1, OR10A7, PABPC4, PAICS, PAPOLA, PARP1, PATL1, PCBP1, PCBP2, PCBP3, PDCD6IP, PFKP, PIK3C3, PIK3R4,
PIM1, PLOD1, PLOD3, POLDIP3, POLR1A, PPP6C, PPP6R3, PRPF19, PRPF8, PRPH, PRRC2B, PSMC1, PTBP1, PUM1, RACGAP1, RAD18, RAD50, RAN, RANGAP1, RARS1, RAVER1, RBM14, RBM15, RBMX, RFC2,
RLN2, RPA1, RPL13, RPLP0, RPS4X, RPS8, RUVBL1, RUVBL2, SART1, SEPTIN9, SMARCA4, SMARCA5, SMC4, SNRNP200, SNRPA1, SQSTM1, TARDBP, TCOF1, TEX2, TOP1, TOP2A, TOP2B, TRIM21, TRIM28, TRIP13,
TRMT61B, TTK, TUBA1C, TUBA3E, TUBB, TUBB2A, TUBB4B, TUBB6, TUBB7P, U2AF1, UBA5, UBA52, URB1, VIM, WTAP, XPO1, XRCC6
